# MINCR (MYC-induced long non-coding RNA)

Organism: Homo sapiens
Source: LncTarD

Positively regulated targets (5):
- AURKB (aurora kinase B): Burkitt lymphoma, cell cycle(+);cell proliferation(+); PMID 26351698
- SLC7A5 (solute carrier family 7 member 5): Lung non-small cell carcinoma, ceRNA(miR-127), cell growth(+);cell metastasis(+);prognosis(-); PMID 30528230
- ZEB1 (zinc finger E-box binding homeobox 1): Nasopharynx carcinoma, ceRNA(miR-223), radiosensitivity(-);PI3K/AKT signaling pathway(+); PMID 31760895
- CDT1 (chromatin licensing and DNA replication factor 1): Burkitt lymphoma, cell cycle(+);cell proliferation(+); PMID 26351698
- AURKA (aurora kinase A): Burkitt lymphoma, cell cycle(+);cell proliferation(+); PMID 26351698
